GO term: nuclear lumen
Species: Danio rerio
Database: Gene Ontology annotations
Description: The volume enclosed by the nuclear inner membrane.
Identifier: GO:0031981
Parent terms: is a intracellular organelle lumen; part of nucleus
Child terms with annotated genes: nuclear exosome (RNase complex) (7); nuclear chromosome (59); nucleoplasm (497); nucleolus (215); nuclear matrix (10); nuclear periphery (7)
Aspect: cellular component
Further genes annotated only to more specific terms: 699
Evidence codes: IEA electronic annotation

Genes annotated directly: located in, IEA (24):
cul2, kat8, lig3, mcm2, mlh1, nktr, npm1b, paxip1, pold3, pole2, pus1, rev1, rev3l, satb1b, satb2, sf3b1, si:cabz01021426.2, smc2, tnpo1, wapla, waplb, znf271, znf410, znf76
